CNBP (Homo sapiens): relations recorded in curated interaction databases

CNBP interacts with ABT1 (IntAct/BioGRID) [PMID 28514442]; ACE2 (BioGRID) [PMID 34709727]; ACTG1 (BioGRID) [PMID 35831314]; ADRB2 (IntAct) [PMID 17353931]; AHCY (BioGRID) [PMID 35831314]; APOBEC3C (IntAct/BioGRID) [PMID 17353931]; AR (BioGRID) [PMID 28611094]; ARNT (BioGRID) [PMID 27684187]; AURKA (BioGRID) [PMID 32989298]; BAP1 (BioGRID) [PMID 35446349]; BET1 (IntAct/BioGRID) [PMID 29568061]; BMI1 (BioGRID) [PMID 24457600]; BRD1 (IntAct/BioGRID) [PMID 24981860]; BRIX1 (IntAct/BioGRID) [PMID 17353931, 28514442, 33961781]; BTF3 (BioGRID) [PMID 33644029]; BZW2 (BioGRID) [PMID 22863883]; C7orf50 (BioGRID) [PMID 33961781]; C8orf33 (IntAct/BioGRID) [PMID 28514442, 33961781]; CADM1 (BioGRID) [PMID 26344197]; CARS1 (BioGRID) [PMID 35831314]; CASP8 (IntAct/BioGRID) [PMID 25640309]; CCDC137 (IntAct/BioGRID) [PMID 28514442]; CCDC86 (BioGRID) [PMID 33961781]; CCNF (BioGRID) [PMID 33729478]; CDC42 (BioGRID) [PMID 31478661].
CNBP interacts with CDK2 (BioGRID) [PMID 25852190]; CDK7 (IntAct/BioGRID) [PMID 29568061]; CENPN (IntAct/BioGRID) [PMID 28514442, 33961781]; CENPU (IntAct/BioGRID) [PMID 28514442, 33961781]; CFTR (IntAct) [PMID 29924966]; CLEC4D (BioGRID) [PMID 34709727]; CLEC4E (BioGRID) [PMID 34709727]; CSE1L (BioGRID) [PMID 35831314]; CTSL (BioGRID) [PMID 34709727]; CUL3 (BioGRID) [PMID 35563538]; CUX1 (IntAct) [PMID 17353931]; DAP3 (IntAct/BioGRID) [PMID 17353931]; DDX21 (IntAct/BioGRID) [PMID 28514442, 33961781]; DDX24 (IntAct/BioGRID) [PMID 28514442, 33961781]; DDX27 (IntAct/BioGRID) [PMID 28514442, 33961781]; DDX31 (IntAct/BioGRID) [PMID 28514442, 33961781]; DFFA (BioGRID) [PMID 22863883]; DHX30 (IntAct/BioGRID) [PMID 28514442]; DHX9 (IntAct/BioGRID) [PMID 17353931]; DKC1 (IntAct/BioGRID) [PMID 28514442, 33961781]; DNAJC3 (BioGRID) [PMID 35831314]; DOCK9 (IntAct/BioGRID) [PMID 32203420]; DPP4 (BioGRID) [PMID 34709727]; DPYSL2 (BioGRID) [PMID 35831314]; DYRK1A (BioGRID) [PMID 31024071].
CNBP interacts with EBNA1BP2 (IntAct/BioGRID) [PMID 17353931, 28514442, 33961781]; EFTUD2 (BioGRID) [PMID 28515276]; EGFR (BioGRID) [PMID 28065597]; EIF6 (BioGRID) [PMID 22863883]; EPHA1 (IntAct/BioGRID) [PMID 35384245]; EPHA10 (IntAct/BioGRID) [PMID 35384245]; EPRS1 (BioGRID) [PMID 35831314]; ERBB3 (IntAct/BioGRID) [PMID 35384245]; ERH (IntAct/BioGRID) [PMID 17353931]; ERP44 (BioGRID) [PMID 24981860]; ESR1 (IntAct/BioGRID) [PMID 31527615, 33731348]; ESR2 (BioGRID) [PMID 29509190]; EZH2 (BioGRID) [PMID 24457600, 36517590]; FBP1 (BioGRID) [PMID 32041737]; FCF1 (IntAct/BioGRID) [PMID 28514442]; FERMT2 (BioGRID) [PMID 22863883]; FKTN (BioGRID) [PMID 21232131]; FOXK1 (BioGRID) [PMID 35831314]; FTSJ1 (IntAct) [PMID 17353931]; FTSJ3 (IntAct/BioGRID) [PMID 28514442, 33961781]; FURIN (BioGRID) [PMID 34709727]; FYTTD1 (BioGRID) [PMID 33961781]; GLYR1 (IntAct/BioGRID) [PMID 28514442, 33961781]; GNL2 (IntAct/BioGRID) [PMID 28514442, 33961781]; GTPBP4 (IntAct/BioGRID) [PMID 28514442, 33961781].
CNBP interacts with H1-1 (IntAct/BioGRID) [PMID 28514442, 33961781]; H1-2 (BioGRID) [PMID 35831314]; H1-5 (BioGRID) [PMID 35271311]; H2AC11 (BioGRID) [PMID 33961781]; H2AC13 (BioGRID) [PMID 33961781]; H2AC15 (BioGRID) [PMID 33961781]; H2AC16 (BioGRID) [PMID 33961781]; H2AC17 (BioGRID) [PMID 33961781]; H3C1 (BioGRID) [PMID 26527279]; H3C10 (BioGRID) [PMID 26527279]; H3C11 (BioGRID) [PMID 26527279]; H3C12 (BioGRID) [PMID 26527279]; H3C2 (BioGRID) [PMID 26527279]; H3C3 (BioGRID) [PMID 26527279]; H3C4 (BioGRID) [PMID 26527279]; H3C6 (BioGRID) [PMID 26527279]; H3C7 (BioGRID) [PMID 26527279]; H3C8 (BioGRID) [PMID 26527279]; HEXIM1 (BioGRID) [PMID 29845934]; HK2 (BioGRID) [PMID 26344197]; HNF4A (BIND) [PMID 14988562]; HNRNPA3 (IntAct/BioGRID) [PMID 17353931]; HNRNPAB (IntAct/BioGRID) [PMID 17353931]; HNRNPC (IntAct/BioGRID) [PMID 17353931]; HNRNPH3 (BioGRID) [PMID 35831314].
CNBP interacts with HNRNPR (IntAct/BioGRID) [PMID 17353931, 35831314]; HNRNPUL1 (IntAct/BioGRID) [PMID 17353931]; HOMER1 (BioGRID) [PMID 24981860]; HP1BP3 (BioGRID) [PMID 33961781]; HRH1 (IntAct/BioGRID) [PMID 28298427]; HSPA9 (BioGRID) [PMID 22863883]; IDH2 (BioGRID) [PMID 24981860]; IFITM1 (BioGRID) [PMID 34709727]; IFITM3 (BioGRID) [PMID 34709727]; IGF2BP1 (IntAct/BioGRID) [PMID 17353931]; IGF2BP2 (IntAct) [PMID 17353931]; IGF2BP3 (IntAct/BioGRID) [PMID 17353931]; ING4 (BioGRID) [PMID 24981860]; ING5 (BioGRID) [PMID 24981860]; ITGA4 (BioGRID) [PMID 22623428]; ITGB3BP (IntAct/BioGRID) [PMID 28514442, 33961781]; KARS1 (BioGRID) [PMID 35831314]; KAT6B (BioGRID) [PMID 24981860]; KAT7 (BioGRID) [PMID 24981860]; KCND3 (BioGRID) [PMID 17725712]; KDM4C (IntAct/BioGRID) [PMID 24981860]; KDM4D (IntAct/BioGRID) [PMID 24981860]; KDR (IntAct/BioGRID) [PMID 35384245]; KIF23 (BioGRID) [PMID 31586073]; KLF10 (IntAct/BioGRID) [PMID 35140242].
CNBP interacts with KLF3 (IntAct/BioGRID) [PMID 35140242]; KLF6 (IntAct/BioGRID) [PMID 35140242]; KLF9 (IntAct/BioGRID) [PMID 35140242]; LARP7 (BioGRID) [PMID 29845934]; LLPH (IntAct/BioGRID) [PMID 28514442, 33961781]; LMTK2 (IntAct/BioGRID) [PMID 35384245]; LRRK2 (IntAct/BioGRID) [PMID 31046837]; LTK (IntAct/BioGRID) [PMID 35384245]; LYZ (IntAct) [PMID 17353931]; MAGOH (IntAct) [PMID 17353931]; MAK16 (IntAct/BioGRID) [PMID 28514442, 33961781]; MAPK14 (IntAct/BioGRID) [PMID 23602568]; MAPT (IntAct) [PMID 35063084]; MARK3 (IntAct/BioGRID) [PMID 25852190]; MARS1 (BioGRID) [PMID 35831314]; MCC (IntAct) [PMID 17353931]; MEAF6 (BioGRID) [PMID 24981860]; MEPCE (BioGRID) [PMID 29845934]; MERTK (IntAct/BioGRID) [PMID 35384245]; MET (IntAct/BioGRID) [PMID 35384245]; MSX2 (BioGRID) [PMID 35356984]; MYC (BioGRID) [PMID 35013218, 36424410]; MYCN (BioGRID) [PMID 35013218]; MYH4 (BioGRID) [PMID 21232131]; NCBP1 (IntAct) [PMID 17353931].
CNBP interacts with NDRG3 (BioGRID) [PMID 35831314]; NGB (BioGRID) [PMID 31405213]; NHLRC2 (BioGRID) [PMID 30397336]; NIFK (BioGRID) [PMID 33961781]; NIP7 (IntAct/BioGRID) [PMID 28514442, 33961781]; NKRF (BioGRID) [PMID 33961781]; NLE1 (IntAct/BioGRID) [PMID 28514442, 33961781]; NMD3 (BioGRID) [PMID 26344197]; NOL12 (IntAct/BioGRID) [PMID 28514442]; NOP2 (IntAct/BioGRID) [PMID 28514442]; NOP53 (IntAct/BioGRID) [PMID 28514442]; NOP56 (IntAct/BioGRID) [PMID 28514442]; NPM1 (IntAct) [PMID 17353931]; NR3C1 (BioGRID) [PMID 28611094, 31182584]; NRP1 (BioGRID) [PMID 34709727]; NSA2 (IntAct/BioGRID) [PMID 28514442, 33961781]; NSD2 (IntAct/BioGRID) [PMID 28514442, 33961781]; NUDC (BioGRID) [PMID 35831314]; PABPC3 (IntAct/BioGRID) [PMID 17353931, 26344197]; PABPC4 (BioGRID) [PMID 26344197]; PAICS (BioGRID) [PMID 35271311]; PAK1IP1 (IntAct/BioGRID) [PMID 28514442, 33961781]; PAK4 (IntAct) [PMID 29100370]; PAN2 (BioGRID) [PMID 23398456]; PCBP2 (HPRD) [PMID 17327219].
CNBP interacts with PDGFRA (IntAct/BioGRID) [PMID 35384245]; PFAS (BioGRID) [PMID 22863883]; PLEKHA4 (BioGRID) [PMID 31091453]; PLS3 (BioGRID) [PMID 35831314]; POP1 (IntAct/BioGRID) [PMID 28514442]; PPAN (IntAct/BioGRID) [PMID 28514442, 33961781]; PRKN (BioGRID) [PMID 35256949]; PRMT1 (IntAct) [PMID 24726729]; PRNP (BioGRID) [PMID 36543142]; PRRC2C (BioGRID) [PMID 35831314]; PSME1 (BioGRID) [PMID 35831314]; PTEN (BioGRID) [PMID 32249768]; PTPN11 (IntAct) [PMID 35384245]; PUM3 (IntAct/BioGRID) [PMID 28514442, 33961781]; PURA (IntAct/BioGRID) [PMID 17353931]; RAB11A (IntAct/BioGRID) [PMID 29568061]; RAB1A (BioGRID) [PMID 35831314]; RAB5A (IntAct/BioGRID) [PMID 31980649]; RAF1 (BioGRID) [PMID 36244648]; RAN (BioGRID) [PMID 35271311]; RBM28 (IntAct/BioGRID) [PMID 28514442, 33961781]; RBM34 (IntAct/BioGRID) [PMID 28514442, 33961781]; RBMX (IntAct/BioGRID) [PMID 17353931]; REPIN1 (IntAct/BioGRID) [PMID 28514442, 33961781]; RIGI (BioGRID) [PMID 32513696].
CNBP interacts with RNF113A (BioGRID) [PMID 35819319]; RNF2 (BioGRID) [PMID 24457600]; RNF31 (BioGRID) [PMID 27545878]; RNF38 (BioGRID) [PMID 35568845]; RPA3 (IntAct/BioGRID) [PMID 17353931]; RPF1 (IntAct/BioGRID) [PMID 28514442, 33961781]; RPF2 (IntAct/BioGRID) [PMID 28514442, 33961781]; RPL10A (IntAct/BioGRID) [PMID 28514442, 33961781]; RPL11 (IntAct/BioGRID) [PMID 28514442, 35073964]; RPL12 (IntAct/BioGRID) [PMID 28514442, 33961781]; RPL13 (IntAct/BioGRID) [PMID 28514442, 33961781]; RPL13A (IntAct/BioGRID) [PMID 28514442, 33961781]; RPL14 (IntAct/BioGRID) [PMID 28514442, 33961781]; RPL15 (IntAct/BioGRID) [PMID 28514442, 33961781]; RPL17 (BioGRID) [PMID 33961781]; RPL18 (IntAct/BioGRID) [PMID 28514442, 33961781]; RPL18A (IntAct/BioGRID) [PMID 28514442, 33961781]; RPL23A (IntAct/BioGRID) [PMID 17353931]; RPL24 (IntAct) [PMID 17353931]; RPL26 (IntAct/BioGRID) [PMID 17353931, 33961781]; RPL26L1 (IntAct/BioGRID) [PMID 28514442, 33961781]; RPL27 (IntAct/BioGRID) [PMID 28514442, 33961781]; RPL3 (IntAct/BioGRID) [PMID 17353931, 28514442]; RPL30 (IntAct/BioGRID) [PMID 28514442, 33961781]; RPL31 (IntAct/BioGRID) [PMID 17353931].
CNBP interacts with RPL32 (IntAct/BioGRID) [PMID 28514442, 33961781]; RPL34 (IntAct/BioGRID) [PMID 17353931]; RPL35 (IntAct) [PMID 17353931]; RPL35A (IntAct/BioGRID) [PMID 17353931, 28514442]; RPL36 (IntAct/BioGRID) [PMID 17353931, 28514442, 33961781]; RPL37A (IntAct/BioGRID) [PMID 28514442, 33961781]; RPL4 (IntAct/BioGRID) [PMID 28514442, 33961781]; RPL5 (IntAct/BioGRID) [PMID 28514442, 33961781]; RPL6 (IntAct/BioGRID) [PMID 28514442, 33961781]; RPL7 (IntAct/BioGRID) [PMID 28514442, 33961781]; RPL7A (IntAct/BioGRID) [PMID 28514442, 33961781]; RPL7L1 (IntAct/BioGRID) [PMID 28514442]; RPL8 (IntAct/BioGRID) [PMID 28514442, 33961781]; RPLP0 (IntAct/BioGRID) [PMID 28514442, 33961781]; RPLP1 (IntAct/BioGRID) [PMID 28514442]; RPLP2 (IntAct/BioGRID) [PMID 28514442, 33961781]; RPS13 (IntAct/BioGRID) [PMID 28514442, 33961781]; RPS16 (IntAct/BioGRID) [PMID 17353931]; RPS19 (IntAct/BioGRID) [PMID 17353931]; RPS3A (IntAct/BioGRID) [PMID 17353931, 28514442]; RPS6 (IntAct/BioGRID) [PMID 28514442, 33961781]; RPS8 (IntAct/BioGRID) [PMID 28514442, 33961781]; RPS9 (BioGRID) [PMID 33961781]; RRP8 (IntAct/BioGRID) [PMID 28514442, 33961781]; RRS1 (IntAct/BioGRID) [PMID 28514442, 33961781].
CNBP interacts with RSL1D1 (IntAct/BioGRID) [PMID 17353931, 33961781]; RSL24D1 (IntAct/BioGRID) [PMID 28514442, 33961781]; SARNP (BioGRID) [PMID 35271311]; SEPTIN2 (BioGRID) [PMID 35831314]; SEPTIN7 (BioGRID) [PMID 35831314]; SMARCB1 (IntAct) [PMID 30108113]; SMCHD1 (BioGRID) [PMID 24981860]; SMG1 (BioGRID) [PMID 35271311]; SNRPD2 (BioGRID) [PMID 35831314]; SRSF6 (IntAct) [PMID 17353931]; STAU1 (IntAct/BioGRID) [PMID 28514442, 33961781]; STK38L (IntAct) [PMID 30108113]; STXBP5L (BioGRID) [PMID 25002582]; SURF6 (IntAct/BioGRID) [PMID 28514442, 33961781]; SUZ12 (BioGRID) [PMID 24457600]; SYNCRIP (IntAct/BioGRID) [PMID 17353931]; TAGLN (IntAct) [PMID 32774160]; TEK (IntAct/BioGRID) [PMID 35384245]; TENT4B (IntAct/BioGRID) [PMID 28514442, 33961781]; TLN1 (BioGRID) [PMID 35831314]; TMPRSS11B (BioGRID) [PMID 34709727]; TMPRSS2 (BioGRID) [PMID 34709727]; TOP3B (BioGRID) [PMID 34709727]; TRIM31 (BioGRID) [PMID 34650049]; TRIM37 (BioGRID) [PMID 32908313].
CNBP interacts with TRIM56 (IntAct/BioGRID) [PMID 17353931, 28514442, 33961781]; TRIM67 (BioGRID) [PMID 36215168]; TTF1 (IntAct/BioGRID) [PMID 28514442, 33961781]; UBE2O (BioGRID) [PMID 36273042]; VCAM1 (IntAct/BioGRID) [PMID 19738201, 22623428]; VCP (BioGRID) [PMID 29540532, 29599191, 35562734]; WDR5 (BioGRID) [PMID 33022573]; WEE1 (IntAct/BioGRID) [PMID 25852190]; YBX3 (BioGRID) [PMID 33961781]; ZC3HAV1 (IntAct/BioGRID) [PMID 28514442, 33961781]; ZDHHC5 (IntAct) [PMID 31402609]; ZFP62 (IntAct/BioGRID) [PMID 28514442, 33961781]; ZNF184 (IntAct/BioGRID) [PMID 28514442, 33961781]; ZNF22 (BioGRID) [PMID 33961781]; ZNF275 (IntAct/BioGRID) [PMID 28514442, 33961781]; ZNF48 (IntAct/BioGRID) [PMID 28514442]; ZNF512 (IntAct/BioGRID) [PMID 28514442, 33961781]; ZNF689 (IntAct/BioGRID) [PMID 28514442, 33961781]; ZNF771 (IntAct/BioGRID) [PMID 28514442]; ZNF800 (IntAct/BioGRID) [PMID 28514442, 33961781]; ZRANB1 (BioGRID) [PMID 35944360]; ZSCAN25 (IntAct/BioGRID) [PMID 28514442]; ZWINT (IntAct/BioGRID) [PMID 20360068].